Mitchell syndrome
Homo sapiens, GenCC gene-disease validity submissions

Identifier: MONDO:0030073

Genes (1):
- ACOX1 (acyl-CoA oxidase 1): definitive (autosomal dominant, ClinGen) PMID:32169171 PMID:34570386; strong (autosomal dominant, Labcorp Genetics (formerly Invitae)) PMID:32169171 PMID:37400800; strong (autosomal dominant, PanelApp Australia) PMID:32169171; definitive (autosomal dominant, Natera); 1 more
